FER human kinase ARCHS4 coexpression
Homo sapiens, Enrichr library ARCHS4 Kinases Coexp

Set type: genes whose expression correlates most with the named gene across public RNA-seq samples
Resource: http://amp.pharm.mssm.edu/archs4

Genes (299):
ADAM32, TBC1D32, XKR9, CYB5R4, KIAA1328, ERCC8, BLOC1S6, SRGAP1, DPYSL2, CCDC90B, EFCAB3, CYB5R5, ANKRD36BP2, ABCC9, NXNL2, KCNV1, RP11-455G16.1, SZT2, ASB3, TTC34, MYORG, DNM1P51, THAP12P9, DOCK7, SHISA9,
MIPOL1, INSL6, RFFL, ASTN2, ZDHHC17, ASPA, EFCAB12, ALPK1, ODF2L, PCDHA4, WTIP, CCDC169, ADAMTSL3, KYNU, ASB4, MBD5, ZBED8, PPIAL4G, GOLGA2P11, GADL1, ZNF135, TCTN1, SMAD2, FBXL2, NEGR1,
CYP46A1, HLA-L, RPL30P13, TTC3, CCDC171, ZNF37A, IQCF3, FAM228B, ATP9B, ZNF300P1, LRRTM2, NAV3, AKAP9, XRCC2, GALR1, RPAP2, ZNF675, GSTM2, HMGCR, ZSCAN30, REXO1L1P, LDHAL6CP, KLHL42, CCDC125, RUFY2,
FTO, MCF2L2, AP002962.1, PARP15, CAPS2, STK33, PRDM5, CPEB4, TRAPPC3L, ZNF410, CNTNAP3B, PLEKHA5, POU5F2, EFCAB6, CCDC88A, POTEC, ANKLE1, RBM4B, MANSC1, BRD10, AKAP5, STK36, TTC7B, WDPCP, CCDC30,
ERVW-1, FAM47E, KLF8, RASEF, RP11-484L7.2, DAAM1, MAGI2, TPH2, SLC22A25, AFF2, SLFN12L, RP11-241F15.3, DELEC1, HTN3, SPATA6L, CEP43, USP33, GPR137C, C4orf36, KIAA2012, CFAP54, RSPRY1, PATE4, ZNF333, ZC3H11D,
BAZ2B, RP11-749H20.3, NHLRC2, MAP1B, DNAJC10, ZNF780A, DDHD1, SHC4, AC008072.1, CFDP1, NALCN, GLB1L3, RP11-153M7.3, AL354822.1, CECR7, INTU, SYT16, CLN5, ZNF670-ZNF695, HYDIN2, PER2, RP11-453N18.1, ANKRD20A19P, FGF12, CCDC122,
REV3L, DPY19L2P2, GLIPR1L2, CSTPP1, ARID1B, RGPD5, SFT2D2, VPS13B, CYSLTR1, TBCK, DENND4A, MYLK3, FCRL5, TEX9, ANKRD20A3P, ZNF471, GSG1, CCDC144A, RP11-22B10.3, CACNB4, ZNF37BP, MORC4, ZNF621, PRDM7, TMEM106B,
CFAP69, ANKEF1, TMC2, NPAP1, RSF1, RAB2B, ANKRD36, ZFPM2, FOXL2NB, PKD1L2, ZNF519, TIGD1, FBXO15, TMEM212, APOL4, ARHGAP28, BMS1P17, OLA1P3, TTLL7, RDH16, RP11-33B1.1, FRK, ROCK1P1, C2orf81, TEX35,
DCDC1, PUS7L, FAM241A, ANTXR2, LHFPL5, HNRNPA1P54, ZNF562, TMEM182, FLRT2, PEAK1, LCLAT1, PROKR1, RP11-526A4.1, EFHC1, NTRK3, RP5-1063M23.3, IGFL4, LRRC7, GSTO2, RP11-9J18.1, ORC4, FSIP2, UNC80, B4GALNT2, SULT1C5P,
AMN1, HELB, ACOT11, MAP2, RP11-47I22.4, MEAK7, CDKL5, MRAP2, SPTLC3, ZNF382, ASXL3, DZIP1, CADPS, ALG11, CTD-2554C21.2, RP11-124L9.2, OR11A1, ZNF480, UGGT2, HTN1, AKR1B15, ZSWIM6, ZNF445, CCP110, HTRA4,
C12orf76, RP11-574M7.1, SLC14A2, FNBP1L, KCNE4, NOPCHAP1, DCAF10, LRRC49, ZNF527, RPS4XP5, REDIC1, TCAF2, KIR3DX1, DYNAP, TOGARAM2, EPPIN, RP11-10O17.1, AL023806.1, FOXD4L5, MTRFR, RPS26P52, LINC02898, MB21D2, HBS1L, FGF13,
AC024560.3, FAM135B, AGO3, NEDD4, PPIP5K2, RP11-646I6.3, CMSS1, DMAC2L, EPB41L4A, SRD5A1, KCNB1, SULT1B1, ABCA9, INO80C, CCDC148, ZNF280D, FAR2P1, RP11-536C10.3, DENND5B, ATP10B, RP11-307A17.2, MPZL1, WHAMMP3, CPLANE1
